cleavage furrow leading edge
Nakaseomyces glabratus CBS 138, Gene Ontology annotations

The 'trough' of the cleavage furrow. This is the part of the cleavage furrow closest to the contractile ring.

Identifier: GO:0090689
Parent terms: is a cellular anatomical structure; part of cleavage furrow
Aspect: cellular component
Evidence codes: IEA electronic annotation

Genes annotated directly (1):
- CAGL0C02453g: located in, IEA
